InterPro Predicted Protein Domain Annotations
Organism: Homo sapiens
Source: Harmonizome
Protein domains predicted for gene products based on sequence similarity to known domain signatures

BIG/ATPase V1 complex, subunit S1: ATP6AP1
DNA mismatch repair protein MutS, core: MSH2, MSH3, MSH4, MSH5, MSH6
Synaptic vesicle protein SV2: SV2A, SV2B, SV2C
Com1/Ctip family: RBBP8
Tyrosine-protein kinase, non-receptor Jak2: JAK2
HflX-type guanine nucleotide-binding (G) domain: GTPBP6
FAM196 family: INSYN2A, INSYN2B
S-adenosylmethionine synthetase, N-terminal: MAT1A, MAT2A
ATPase, vacuolar ER assembly factor, Vma12: VMA12
Geranylgeranyl transferase type-2 subunit beta: RABGGTB
DNA glycosylase/AP lyase, H2TH DNA-binding: NEIL1, NEIL2, NEIL3
Transcriptional coactivator/pterin dehydratase: PCBD1, PCBD2
tRNA (guanine(9)-N(1))-methyltransferase TRM10: TRMT10A
Calcitonin peptide-like: CALCA, CALCB, IAPP
Growth-arrest-specific protein 2 domain: DST, GAS2, GAS2L1, GAS2L2, GAS2L3, MACF1
FAM178 family: SLF2, FAM178B
Ribosomal protein L55, mitochondrial: MRPL55
Uncharacterised protein family UPF0258: MINAR1, MINAR2
Sperm-specific antigen 2, C-terminal: ITPRID1, ITPRID2
Guanylyl cyclase: GUCD1
Transcription factor yin/yang: YY1, YY2
SWI/SNF-like complex subunit BAF250a: ARID1A
Uridine kinase like: NMRK1, UCK1, UCK2, UCKL1
Mitochondrial ribosomal protein L48: MRPL48
RHIM domain: RIPK1, RIPK3, TICAM1, ZBP1
Beta-Casp domain: CPSF2, CPSF3, INTS11, INTS9
Polyketide synthase, enoylreductase domain: FASN
Transcription initiation factor TFIID: TAF12
N-acetylglucosamine-6-phosphate deacetylase: AMDHD2
Membrane metallo-endopeptidase-like 1: MMEL1
